GO term: xenobiotic metabolic process
Species: Rattus norvegicus
Database: Gene Ontology annotations
Description: The chemical reactions and pathways involving a xenobiotic compound, a compound foreign to the organism exposed to it. It may be synthesized by another organism (like ampicilin) or it can be a synthetic chemical.
Identifier: GO:0006805
Synonyms: xenobiotic metabolism
Parent terms: is a metabolic process; part of cellular response to xenobiotic stimulus
Child terms with annotated genes: insecticide metabolic process (1); arsonoacetate metabolic process (2); nitroglycerin metabolic process (2); propylene metabolic process (1); xenobiotic catabolic process (48); halogenated hydrocarbon metabolic process (4)
Aspect: biological process
Evidence codes: IBA biological aspect of ancestor; IDA direct assay; IEA electronic annotation; IMP mutant phenotype; ISO sequence orthology; ISS sequence or structural similarity; NAS non-traceable author statement; TAS traceable author statement

Genes annotated directly (31):
- Ugt1a1 (UDP glucuronosyltransferase family 1 member A1): involved in, IDA PMID:8806713; ISO
- Fmo3 (flavin containing dimethylaniline monoxygenase 3): involved in, IDA PMID:17173378; IEA
- Cad (carbamoyl-phosphate synthetase 2, aspartate transcarbamylase, and dihydroorotase): involved in, IMP PMID:18515330
- Sult1a1 (sulfotransferase family 1A member 1): involved in, IDA PMID:14754874; TAS PMID:1513323; IDA PMID:6959650; ISO
- Hnf4a (hepatocyte nuclear factor 4, alpha): acts upstream of positive effect, ISO
- Abcb11 (ATP binding cassette subfamily B member 11): involved in, IMP PMID:18245269; ISS; ISO
- Aox2 (aldehyde oxidase 2): involved in, ISS
- Gstm2 (glutathione S-transferase mu 2): involved in, TAS PMID:3020050
- Cyp2c6 (cytochrome P450, family 2, subfamily C, polypeptide 6): involved in, NAS PMID:12965116; ISO
- Ugt2b1 (UDP glucuronosyltransferase 2 family, polypeptide B1): involved in, TAS PMID:3084479
- LOC134485234 (cytochrome P450 2C6-like): involved in, NAS PMID:12965116; ISO
- Fmo6 (flavin containing monooxygenase 6): involved in, IEA
- Aox3 (aldehyde oxidase 3): involved in, ISS
- Ahr (aryl hydrocarbon receptor): involved in, IEA
- Cyp2b1 (cytochrome P450, family 2, subfamily b, polypeptide 1): involved in, IDA PMID:9425052; IBA
- Cyp2e1 (cytochrome P450, family 2, subfamily e, polypeptide 1): involved in, NAS PMID:12220509; IMP PMID:21187827; IBA; ISO
- Cyp3a23-3a1 (cytochrome P450, family 3, subfamily a, polypeptide 23-polypeptide 1): involved in, IDA PMID:12971802
- Cyp2b2 (cytochrome P450, family 2, subfamily b, polypeptide 2): involved in, TAS PMID:11996101; IDA PMID:9425052; IBA
- Cyp3a2 (cytochrome P450, family 3, subfamily a, polypeptide 2): involved in, IDA PMID:12971802; ISO
- Cyp2w1 (cytochrome P450, family 2, subfamily w, polypeptide 1): involved in, IBA; IEA; ISO
- Ahrr (aryl-hydrocarbon receptor repressor): involved in, IEA
- Cyp2c11 (cytochrome P450, subfamily 2, polypeptide 11): involved in, TAS PMID:8611037
- Cyp2b21 (cytochrome P450, family 2, subfamily b, polypeptide 21): involved in, NAS PMID:11159754; IBA
- Cyp1a2 (cytochrome P450, family 1, subfamily a, polypeptide 2): acts upstream of or within, ISO | involved in, IDA PMID:6772643; ISO
- Sult2a1 (sulfotransferase family 2A member 1): involved in, IDA PMID:16099924; ISS; ISO
- Fmo4 (flavin containing dimethylaniline monoxygenase 4): involved in, IBA; IEA
- Cyp2d4 (cytochrome P450, family 2, subfamily d, polypeptide 4): involved in, IDA PMID:8910433; IBA; ISO
- Cyp2c6v1l1 (cytochrome P450, family 2, subfamily C, polypeptide 6, variant 1 like 1): involved in, NAS PMID:12965116; ISO
- Gstp1 (glutathione S-transferase pi 1): involved in, TAS PMID:3029128; IEA; ISO
- Aox1 (aldehyde oxidase 1): involved in, TAS PMID:11913970; ISS; ISO
- Aox4 (aldehyde oxidase 4): involved in, ISS

Genes annotated directly: involved in, ISO (17):
- Aadac (arylacetamide deacetylase)
- Abhd10 (abhydrolase domain containing 10, depalmitoylase)
- Cyp46a1 (cytochrome P450, family 46, subfamily a, polypeptide 1)
- Rbbp9 (RB binding protein 9, serine hydrolase)
- Rora (RAR-related orphan receptor A)
- Rorc (RAR-related orphan receptor C)
- Sult1b1 (sulfotransferase family 1B member 1)
- Sult1c3 (sulfotransferase family 1C member 3)
- Tpmt (thiopurine S-methyltransferase)
- Ugt1a2 (UDP glucuronosyltransferase 1 family, polypeptide A2)
- Ugt1a6a (UDP glucuronosyltransferase family 1 member A6a)
- Ugt1a8 (UDP glucuronosyltransferase family 1 member A8)
- Ugt1a9 (UDP glucuronosyltransferase family 1 member A9)
- Ugt2a1 (UDP glucuronosyltransferase family 2 member A1)
- Ugt2a3 (UDP glucuronosyltransferase family 2 member A3)
- Ugt2b7 (UDP glucuronosyltransferase family 2 member B7)
- Vkorc1 (vitamin K epoxide reductase complex, subunit 1)

Genes annotated directly: involved in, IBA (25):
- Cyp2a1 (cytochrome P450, family 2, subfamily a, polypeptide 1)
- Cyp2a2 (cytochrome P450, family 2, subfamily a, polypeptide 2)
- Cyp2a3 (cytochrome P450, family 2, subfamily a, polypeptide 3)
- Cyp2ab1 (cytochrome P450, family 2, subfamily ab, polypeptide 1)
- Cyp2ac1 (cytochrome P450, family 2, subfamily ac, polypeptide 1)
- Cyp2b12 (cytochrome P450, family 2, subfamily b, polypeptide 12)
- Cyp2b14 (cytochrome P450, family 2, subfamily b, polypeptide 14)
- Cyp2b15 (cytochrome P450, family 2, subfamily b, polypeptide 15)
- Cyp2d2 (cytochrome P450, family 2, subfamily d, polypeptide 2)
- Cyp2d3 (cytochrome P450, family 2, subfamily d, polypeptide 3)
- Cyp2d5 (cytochrome P450, family 2, subfamily d, polypeptide 5)
- Cyp2f4 (cytochrome P450, family 2, subfamily f, polypeptide 4)
- Cyp2g1 (cytochrome P450, family 2, subfamily g, polypeptide 1)
- Cyp2j16 (cytochrome P450, family 2, subfamily j, polypeptide 16)
- Cyp2j3 (cytochrome P450, family 2, subfamily j, polypeptide 3)
- Cyp2j4 (cytochrome P450, family 2, subfamily j, polypeptide 4)
- Cyp2s1 (cytochrome P450, family 2, subfamily s, polypeptide 1)
- Cyp2t1 (cytochrome P450, family 2, subfamily t, polypeptide 1)
- Cyp2u1 (cytochrome P450, family 2, subfamily u, polypeptide 1)
- Gsta1 (glutathione S-transferase alpha 1)
- Gsta2 (glutathione S-transferase alpha 2)
- Gsta3 (glutathione S-transferase alpha 3)
- Gsta5 (glutathione S-transferase alpha 5)
- Gsta6 (glutathione S-transferase alpha 6)
- LOC103691092 (cytochrome P450 2B9-like)

Genes annotated directly: involved in, IEA; ISO (4):
Bphl, Cyp1a1, Cyp26a1, Guk1

Genes annotated directly: involved in, IBA; ISO (4):
Cyp2d1, Cyp2b3, Fmo2, Gsta4

Genes annotated directly: involved in, ISS; IEA; ISO (4):
Cyp26b1, Cyp4b1, Gsto2, Nr1i2

Genes annotated directly: acts upstream of or within, ISO (4):
Aip, Fmo1, Nceh1, Slco1b2

Genes annotated directly: involved in, ISS; ISO (5):
- Cbr1 (carbonyl reductase 1)
- Cbr1l1 (carbonyl reductase 1 like 1)
- Cbr1l2 (carbonyl reductase 1 like 2)
- Cyp1b1 (cytochrome P450, family 1, subfamily b, polypeptide 1)
- Fmo5 (flavin containing dimethylaniline monoxygenase 5)

Shown not to apply (3):
- Ugt1a9 : involved in, ISO
- Cyp2d1 : involved in, ISO
- Ugt1a8 : involved in, ISO

Further genes annotated to more specific terms (35):
Abcc2 Acaa1a Acaa1b Acsl1 Aldh2 As3mt Cryz Cyp2c12 Cyp2c13 Cyp2c22 Cyp2c23 Cyp2c24 Cyp2c7 Cyp2c7l1 Cyp3a9 Dnaja2 Dpyd Grin1 Gstm1 Gstm3 Gstm4 Gstm5 Gstm5l Gstm6 Gstm7
Gsto1 Gstt1 Hemk2 LOC120098584 Nos1 Nudt15 Pon3 Prkce Ugt1a5 Upp2
